Disease: ulcer of lower limbs
Species: Homo sapiens
Database: Alliance of Genome Resources disease annotations
Description: A chronic ulcer of skin where the ulcer is not a decubitus ulcer.
Identifier: DOID:8529
Synonyms: Ulcer of ankle; Ulcer of calf; Ulcer of heel and midfoot; Ulcer of thigh
Parent terms: is a chronic ulcer of skin
Evidence codes: IAGP association of genotype and phenotype

Associated genes (1):
- FGFR2 (fibroblast growth factor receptor 2): implicated, IAGP PMID:15854058
